DNA-(apurinic or apyrimidinic site) endonuclease activity
Caenorhabditis elegans, Gene Ontology annotations

Catalysis of the cleavage of the C-O-P bond in the AP site created when DNA glycosylase removes a damaged base, involved in the DNA base excision repair pathway (BER).

Identifier: GO:0003906
Synonyms: abasic deoxyendoribonuclease activity; AP deoxyendoribonuclease activity; apurinic deoxyendoribonuclease activity; apurinic/apyrimidinic endodeoxyribonuclease activity; apyrimidinic deoxyendoribonuclease activity; deoxyribonuclease (apurinic or apyrimidinic) activity
Parent terms: is a DNA endonuclease activity
Child terms with annotated genes: class II DNA-(apurinic or apyrimidinic site) endonuclease activity (1); class I DNA-(apurinic or apyrimidinic site) endonuclease activity (1)
Aspect: molecular function
Evidence codes: IBA biological aspect of ancestor; IDA direct assay; IEA electronic annotation

Genes annotated directly (3):
- nth-1 (Endonuclease III homolog): enables, IEA; IBA
- exo-3 (DNA-(apurinic or apyrimidinic site) endonuclease;exodeoxyribonuclease III): enables, IDA PMID:15907773; IDA PMID:16171399; IDA PMID:25772110; IBA; 1 more
- apn-1 (Apurinic-apyrimidinic endonuclease): enables, IDA PMID:15907773; IDA PMID:25307766; IBA

Further genes annotated to more specific terms (1):
ZK1098.3
